Organism: Homo sapiens
Source: Comparative Toxicogenomics Database

Marker or mechanism genes (5):
- DHCR24 (24-dehydrocholesterol reductase): PMID 16469060
- FLOT1 (flotillin 1): PMID 16469060
- HMGCR (3-hydroxy-3-methylglutaryl-CoA reductase): PMID 16469060
- LDLR (low density lipoprotein receptor): PMID 16469060
- LSS (lanosterol synthase): PMID 16469060

Disease: Q Fever
Identifier: MESH:D011778
